# tRNA-intron lyase activity

Organism: Schizosaccharomyces pombe
Source: Gene Ontology annotations
Aspect: molecular function
Evidence codes: IBA biological aspect of ancestor; IEA electronic annotation; ISO sequence orthology

Catalysis of the reaction: pretRNA = a 3'-half-tRNA molecule with a 5'-OH end + a 5'-half-tRNA molecule with a 2',3'-cyclic phosphate end + an intron with a 2',3'-cyclic phosphate and a 5'-hydroxyl terminus.

Genes annotated directly (3):
- sen2 (tRNA-splicing endonuclease catalytic subunit Sen2): enables, IEA; IBA
- sen34 (tRNA-splicing endonuclease catalytic subunit Sen34): contributes to, IBA | enables, IEA
- sen54 (tRNA-splicing endonuclease subunit Sen54): contributes to, ISO

Identifier: GO:0000213
Synonyms: tRNA-intron endonuclease activity; tRNA-intron endoribonuclease activity
Parent terms: is a RNA endonuclease activity; is a tRNA-specific ribonuclease activity; is a phosphorus-oxygen lyase activity
